Kinase: PBK (PDZ binding kinase)
Species: Homo sapiens
Database: KEA3, HIPPIE library
Content: binding partners from HIPPIE

Interacting proteins (103):
- CSNK2A2 (casein kinase 2 alpha 2)
- SRC (SRC proto-oncogene, non-receptor tyrosine kinase)
- GFAP (glial fibrillary acidic protein)
- H2AX (H2A.X variant histone)
- TRMT2A (tRNA methyltransferase 2A)
- SRPRA (SRP receptor subunit alpha)
- HRNR (hornerin)
- RPS4X (ribosomal protein S4 X-linked)
- HSPA9 (heat shock protein family A (Hsp70) member 9)
- RPS14 (ribosomal protein S14)
- RPL19 (ribosomal protein L19)
- TRIM37 (tripartite motif containing 37)
- DLG1 (discs large MAGUK scaffold protein 1)
- PICALM (phosphatidylinositol binding clathrin assembly protein)
- NEFH (neurofilament heavy chain)
- GPRASP1 (G protein-coupled receptor associated sorting protein 1)
- RPS29 (ribosomal protein S29)
- DSC1 (desmocollin 1)
- STRN3 (striatin 3)
- RPL22 (ribosomal protein L22)
- RPL29 (ribosomal protein L29)
- MYH9 (myosin heavy chain 9)
- PRDX1 (peroxiredoxin 1)
- RPS24 (ribosomal protein S24)
- ZBTB26 (zinc finger and BTB domain containing 26)
- RPS11 (ribosomal protein S11)
- TGIF2LY (TGFB induced factor homeobox 2 like Y-linked)
- RPS6 (ribosomal protein S6)
- LGALS9B (galectin 9B)
- VOPP1 (VOPP1 WW domain binding protein)
- MSL1 (MSL complex subunit 1)
- HNRNPH3 (heterogeneous nuclear ribonucleoprotein H3)
- EFTUD2 (elongation factor Tu GTP binding domain containing 2)
- ATXN2L (ataxin 2 like)
- LGALS9 (galectin 9)
- SMAD4 (SMAD family member 4)
- ARRDC1 (arrestin domain containing 1)
- RPS19 (ribosomal protein S19)
- KRT90P (keratin 90, pseudogene)
- RAF1 (Raf-1 proto-oncogene, serine/threonine kinase)
- DCD (dermcidin)
- RPL24 (ribosomal protein L24)
- RPL36A (ribosomal protein L36a)
- TERT (telomerase reverse transcriptase)
- RPS16 (ribosomal protein S16)
- HBB (hemoglobin subunit beta)
- RPL23A (ribosomal protein L23a)
- HPT (hypoparathyroidism)
- CDC37 (cell division cycle 37, HSP90 cochaperone)
- MYL6 (myosin light chain 6)
- ACTBL2 (actin beta like 2)
- E2F4 (E2F transcription factor 4)
- GPS2 (G protein pathway suppressor 2)
- SNRNP27 (small nuclear ribonucleoprotein U4/U6.U5 subunit 27)
- LRRC47 (leucine rich repeat containing 47)
- MBP (myelin basic protein)
- PTEN (phosphatase and tensin homolog)
- RPL23 (ribosomal protein L23)
- FAU (FAU ubiquitin like and ribosomal protein S30 fusion)
- RPL37A (ribosomal protein L37a)
- CCDC6 (coiled-coil domain containing 6)
- RHOBTB3 (Rho related BTB domain containing 3)
- DSG1 (desmoglein 1)
- PRSS3 (serine protease 3)
- CCNB1 (cyclin B1)
- H1-0 (H1.0 linker histone)
- RPS23 (ribosomal protein S23)
- HSP90AB1 (heat shock protein 90 alpha family class B member 1)
- LNX1 (ligand of numb-protein X 1)
- ACACA (acetyl-CoA carboxylase alpha)
- HSP90AA1 (heat shock protein 90 alpha family class A member 1)
- CHFR (checkpoint with forkhead and ring finger domains)
- RPS27A (ribosomal protein S27a)
- CDK1 (cyclin dependent kinase 1)
- FGB (fibrinogen beta chain)
- ZNF414 (zinc finger protein 414)
- RBBP4 (RB binding protein 4, chromatin remodeling factor)
- JUP (junction plakoglobin)
- H1-4 (H1.4 linker histone, cluster member)
- RPL38 (ribosomal protein L38)
- ARAF (A-Raf proto-oncogene, serine/threonine kinase)
- GPRASP2 (G protein-coupled receptor associated sorting protein 2)
- HSPA8 (heat shock protein family A (Hsp70) member 8)
- TP53 (tumor protein p53)
- RPL35 (ribosomal protein L35)
- NXF1 (nuclear RNA export factor 1)
- H1-2 (H1.2 linker histone, cluster member)
- USP5 (ubiquitin specific peptidase 5)
- NUDT21 (nudix hydrolase 21)
- SUB1 (SUB1 regulator of transcription)
- PGAP1 (post-GPI attachment to proteins inositol deacylase 1)
- RPL37 (ribosomal protein L37)
- DOK4 (docking protein 4)
- PRDX3 (peroxiredoxin 3)
- VIM (vimentin)
- RBBP7 (RB binding protein 7, chromatin remodeling factor)
- CSNK2A1 (casein kinase 2 alpha 1)
- HNRNPU (heterogeneous nuclear ribonucleoprotein U)
- RPS3 (ribosomal protein S3)
- GSK3B (glycogen synthase kinase 3 beta)
- PBK (PDZ binding kinase)
- DSP (desmoplakin)
- HSPA5 (heat shock protein family A (Hsp70) member 5)
